Organism: Saccharomyces cerevisiae
Source: YeastEnrichr
Each entry lists genes annotated to a Gene Ontology biological process.

## phosphatidylserine metabolic process (GO:0006658)
Genes: CDS1, PDR17, CHO1, PLB3, ATG15

## peptidyl-lysine monomethylation (GO:0018026)
Genes: EFM1, EFM4, RKM3, RKM4, RKM1, RKM2, CTM1

## very long-chain fatty acid metabolic process (GO:0000038)
Genes: TSC13, FAT1, ELO1, ELO2, ELO3, IFA38, ACB1

## mitochondrial respiratory chain complex II assembly (GO:0034553)
Genes: SDH8, TCM62, SDH6, SDH7, SDH5

## regulation of phosphoprotein phosphatase activity (GO:0043666)
Genes: GIP1, GIP4, GIP3, TIP41, YPI1, GLC8, TFG1, ESP1

## translation reinitiation (GO:0002188)
Genes: TIF34, RPG1, TIF35, TMA22, TMA20

## regulation of phosphatidylinositol dephosphorylation (GO:0060304)
Genes: SCS22, VPS74, IST2, SCS2, TCB3, TCB2, TCB1

## endoplasmic reticulum membrane organization (GO:0090158)
Genes: SCS22, IST2, SCS2, TCB3, TCB2, TCB1

## calcium ion transmembrane transport (GO:0070588)
Genes: YVC1, GDT1, VNX1, VCX1, PMR1

## C-terminal protein lipidation (GO:0006501)
Genes: ATG3, ATG4, ATG16, ATG7, ATG5, ATG12

## vacuolar transmembrane transport (GO:0034486)
Genes: RTC2, VHC1, ATG22, AVT6, AVT4, AVT3, YPQ2, YPQ1

## potassium ion homeostasis (GO:0055075)
Genes: TRK2, TRK1, TOK1, VHC1, MDM38, NHA1

## peptidyl-lysine dimethylation (GO:0018027)
Genes: EFM1, EFM2, EFM4, NNT1, SET1, RKM1, RKM2, CTM1

## regulation of histone H3-K4 methylation (GO:0051569)
Genes: SGV1, CTR9, RTF1, BUR2, PAF1

## regulation of histone H2B ubiquitination (GO:2001166)
Genes: CDC48, CTR9, LEO1, RTF1, CDC73, PAF1

## regulation of histone H2B conserved C-terminal lysine ubiquitination (GO:2001173)
Genes: CTR9, LEO1, RTF1, CDC73, PAF1

## (1->3)-beta-D-glucan biosynthetic process (GO:0006075)
Genes: HKR1, FKS1, GAS1, GAS3, GAS2, GAS5, GSC2, GAS4

## DNA double-strand break attachment to nuclear envelope (GO:1990683)
Genes: MMS21, RTT107, SIZ1, SMC6, NFI1

## inositol phosphate dephosphorylation (GO:0046855)
Genes: INP54, INP53, INM1, INM2, INP52, INP51, DDP1

## negative regulation of small GTPase mediated signal transduction (GO:0051058)
Genes: NPR3, GPB1, BCY1, AVO1, GPB2, IML1, IRA1, IRA2

## regulation of autophagosome assembly (GO:2000785)
Genes: ATG17, NPR2, NPR3, ATG11, IML1, YVH1

## response to ethanol (GO:0045471)
Genes: MIG3, ATH1, FLO1, UFD2, HSP30, ASR1, ETP1

## cargo loading into COPII-coated vesicle (GO:0090110)
Genes: SEC23, SEC24, SEC13, SFB2, SFB3, NEL1, SEC31

## tRNA wobble position uridine thiolation (GO:0002143)
Genes: NCS6, TUM1, NCS2, URM1, SLM3, UBA4

## regulation of DNA damage checkpoint (GO:2000001)
Genes: RTT107, SLX4, CMR1, PSY4, PSY2, PPH3

## TOM1
Genes: APC9, NFI1, ATG7, SKP1, APC5, SMT3

## attachment of GPI anchor to protein (GO:0016255)
Genes: GPI8, GPI17, GAA1, GPI16, GAB1

## establishment of protein localization to chromosome (GO:0070199)
Genes: SGO1, SCC4, SCC2, HAP1, RTS1, RAP1

## antisense RNA transcript catabolic process (GO:0071041)
Genes: RRP6, NRD1, NAB3, PAP2, JHD2

## long-chain fatty acid metabolic process (GO:0001676)
Genes: ACC1, FAS1, FAS2, FAA2, FAA3

## (1->6)-beta-D-glucan metabolic process (GO:0006077)
Genes: KEG1, KRE6, UGP1, KNH1, KRE9, SKN1

## protein palmitoylation (GO:0018345)
Genes: SHR5, PFA3, AKR1, AKR2, ERF2, SWF1, PFA5, PFA4

## positive regulation of protein ubiquitination (GO:0031398)
Genes: RUP1, CDH1, UFD2, PEX22, BUR2, DCN1

## RPS15
Genes: MRPL7, SQT1, RPS17B, RPS17A

## cellular response to UV (GO:0034644)
Genes: RAD10, RSP5, MIG3, RAD14, SGS1, RSC2, RAD26

## positive regulation of receptor-mediated endocytosis (GO:0048260)
Genes: RSP5, HRR25, ROG3, ROD1, LDB19, SLA2

## sphingolipid catabolic process (GO:0030149)
Genes: DPL1, MPO1, YDC1, ISC1, YPC1

## protein insertion into ER membrane (GO:0045048)
Genes: GET2, MDY2, GET1, GET4, GET3

## regulation of pheromone-dependent signal transduction involved in conjugation with cellular fusion (GO:0010969)
Genes: AKR1, MSG5, SDP1, PPQ1, DSE1

## retrograde transport, vesicle recycling within Golgi (GO:0000301)
Genes: YPT6, COG4, COG3, COG2, COG1


Collection: GO Biological Process 2018
